# HP_ABNORMAL_GLOMERULAR_BASEMENT_MEMBRANE_MORPHOLOGY

Organism: Homo sapiens
Source: MSigDB 2026.2.Hs, Human Phenotype Ontology

Abnormal glomerular basement membrane morphology. Any abnormal sttructure of the glomerular basement membrane. [PMID:29435440]

Members (15):
APOA4, ARHGDIA, CD151, CEP83, CFH, COL4A3, COL4A4, COL4A5, DGKE, GATA3, LMX1B, NOS1AP, PLD4, RNU7-1, UMOD

Exact source: HP:0033282
